oxylipin biosynthetic process
Homo sapiens, Gene Ontology annotations

The chemical reactions and pathways resulting in the formation of any oxylipin, any of a group of biologically active compounds formed by oxidative metabolism of polyunsaturated fatty acids.

Identifier: GO:0031408
Synonyms: oxylipin anabolism; oxylipin biosynthesis; oxylipin formation; oxylipin synthesis
Parent terms: is a oxylipin metabolic process; is a carboxylic acid biosynthetic process
Aspect: biological process
Evidence codes: IEA electronic annotation

Genes annotated directly (2):
- CYP4A11 (cytochrome P450 family 4 subfamily A member 11): involved in, IEA
- CYP4F11 (cytochrome P450 family 4 subfamily F member 11): involved in, IEA
